GO term: adenosine to inosine editing
Species: Danio rerio
Database: Gene Ontology annotations
Description: The conversion of an adenosine residue to inosine in an RNA molecule by deamination.
Identifier: GO:0006382
Parent terms: is a base conversion or substitution editing
Child terms with annotated genes: tRNA wobble adenosine to inosine editing (1)
Aspect: biological process
Evidence codes: IBA biological aspect of ancestor

Genes annotated directly: involved in, IBA (4):
- adad2 (adenosine deaminase domain containing 2)
- adar (adenosine deaminase RNA specific)
- adarb1a (adenosine deaminase RNA specific B1a)
- adarb2 (adenosine deaminase RNA specific B2 (inactive))

Further genes annotated to more specific terms (1):
adat2
